# ATP-activated inward rectifier potassium channel activity (GO:0015272)

Organism: Homo sapiens
Source: miEAA, GO Annotations indirect mature

microRNAs (105):
hsa-miR-106a-5p hsa-miR-106b-5p hsa-miR-1233-3p hsa-miR-126-3p hsa-miR-1271-3p hsa-miR-136-5p hsa-miR-142-3p hsa-miR-152-5p hsa-miR-17-5p hsa-miR-182-3p hsa-miR-1914-5p hsa-miR-203a-5p hsa-miR-205-5p hsa-miR-20a-5p hsa-miR-20b-5p hsa-miR-221-5p hsa-miR-2355-3p hsa-miR-2682-5p hsa-miR-302a-3p hsa-miR-302b-3p hsa-miR-302c-3p hsa-miR-302d-3p hsa-miR-302e hsa-miR-3133 hsa-miR-3148
hsa-miR-3162-3p hsa-miR-3190-3p hsa-miR-335-5p hsa-miR-339-5p hsa-miR-34b-5p hsa-miR-3655 hsa-miR-372-3p hsa-miR-373-3p hsa-miR-3909 hsa-miR-3978 hsa-miR-4279 hsa-miR-4433b-5p hsa-miR-4476 hsa-miR-449c-5p hsa-miR-4511 hsa-miR-4514 hsa-miR-454-5p hsa-miR-4633-5p hsa-miR-4642 hsa-miR-4645-5p hsa-miR-4646-3p hsa-miR-4668-5p hsa-miR-4673 hsa-miR-4692 hsa-miR-4720-5p
hsa-miR-4722-5p hsa-miR-4793-5p hsa-miR-4799-3p hsa-miR-491-3p hsa-miR-5003-3p hsa-miR-5009-3p hsa-miR-512-3p hsa-miR-514a-3p hsa-miR-514b-3p hsa-miR-5189-3p hsa-miR-5193 hsa-miR-5195-5p hsa-miR-5196-3p hsa-miR-519d-3p hsa-miR-520a-3p hsa-miR-520b-3p hsa-miR-520c-3p hsa-miR-520d-3p hsa-miR-520e-3p hsa-miR-526b-3p hsa-miR-548au-3p hsa-miR-550a-3-5p hsa-miR-550a-5p hsa-miR-550b-2-5p hsa-miR-556-3p
hsa-miR-5588-5p hsa-miR-5701 hsa-miR-578 hsa-miR-597-3p hsa-miR-6077 hsa-miR-6124 hsa-miR-617 hsa-miR-660-3p hsa-miR-6749-3p hsa-miR-676-3p hsa-miR-6779-3p hsa-miR-6795-3p hsa-miR-6826-3p hsa-miR-6833-5p hsa-miR-6845-3p hsa-miR-6852-3p hsa-miR-6870-3p hsa-miR-6876-5p hsa-miR-6883-3p hsa-miR-6887-3p hsa-miR-6889-3p hsa-miR-7-5p hsa-miR-708-3p hsa-miR-7113-3p hsa-miR-7114-5p
hsa-miR-8073 hsa-miR-8087 hsa-miR-8485 hsa-miR-890 hsa-miR-93-5p
